Organism: Homo sapiens
Source: Enrichr library Jensen TISSUES
Set type: genes or proteins expressed in a tissue or cell type
Resource: http://tissues.jensenlab.org/

Genes (9):
- LEAP2 (liver enriched antimicrobial peptide 2)
- MARCHF5 (membrane associated ring-CH-type finger 5)
- IL17D (interleukin 17D)
- ILF2 (interleukin enhancer binding factor 2)
- RPS20 (ribosomal protein S20)
- SAAL1 (serum amyloid A like 1)
- NCCRP1 (NCCRP1, F-box associated domain containing)
- MC2R (melanocortin 2 receptor)
- SHPK (sedoheptulokinase)

Set: Head_kidney
